Spironolactone
Homo sapiens, Harmonizome dataset CTD Gene-Chemical Interactions

A steroid lactone that is 17alpha-pregn-4-ene-21,17-carbolactone substituted by an oxo group at position 3 and an alpha-acetylsulfanyl group at position 7. (Chemical Entities of Biological Interest Ontology, CHEBI_9241)

Link: http://ctdbase.org/detail.go?type=chem&acc=D013148
Set type: chemical
Association: gene-chemical associations by manual literature curation
Measurement: association by literature curation

Genes (67):
ABCB1, ABCB11, ABCC2, ABCC3, ACE, ACE2, ACTA2, AGT, AGTR1, AGTR2, AQP2, AR, BAD, BCL2, BCL2L1, CASP3, CASP7, CASP8, CASP9, CCN2, CDKN2A, COL3A1, CSF2, CTF1, CYBB,
CYP2C8, CYP7A1, ETS1, GAS6, GCLC, HIF1A, HMOX1, HPSE, IFNG, IL10, IL1B, IL2, IL6, JAK2, MT1A, MTF1, NCF2, NFE2L2, NPPA, NPPB, NR1I2, NR3C2, OLR1, PLAT, POMC,
PON3, RAC1, REN, SERPINE1, SLC12A2, SLC22A1, SLC22A2, SLC22A3, SLC22A4, SLC22A5, SOD1, TGFB1, TNF, UGT1A1, UGT1A5, UGT1A7, VEGFA
